# JTB

Organism: Homo sapiens
Source: miEAA, miRTarBase mature

microRNAs (2):
hsa-miR-222-3p, hsa-miR-197-3p
